Gene set: Congenital disorders of glycosylation
Species: Homo sapiens
Database: Enrichr library Rare Diseases GeneRIF ARCHS4 Predictions
Set type: genes associated with a disease
Resource: https://www.ncbi.nlm.nih.gov/gene/about-generif

Genes (200):
ACADVL, ACO1, ACTN4, ADAM15, ADAM9, AKT1S1, ALDH4A1, ANG, ANKRD52, ANXA5, ASL, ATRN, BCAR1, BMP1, BSG, C11orf24, C1R, C1S, CALR, CALU, CANT1, CAVIN1, CD151, CD59, CD63,
CDC42EP1, CERS2, CHPF, CHPF2, CKAP4, CLPTM1, CNOT12, COL12A1, COL5A1, COL6A1, COPA, COPG1, CREB3L1, CRTAP, CTNNA1, CUL7, DAP, DDOST, EFEMP2, EHD2, EIF4G1, EMC1, EMILIN1, EPHX1, EPS8L2,
ERGIC1, EVC, EXT2, F2, FAM114A1, FBN1, FKBP10, FKBP9, FLNB, FN1, FSTL1, FSTL3, FUCA2, GALNT2, GANAB, GAS6, GBA1, GIPC1, GNG12, GPAA1, H6PD, HDLBP, HM13, HPN, HSD3B7,
HYOU1, ICMT, IGFBP4, ITGB1, ITGB5, KDELR1, KDELR2, KDELR3, KIRREL1, LAMB1, LAMB2, LAMC1, LAMP1, LAPTM4A, LGALS3BP, LMNA, LMO7, LOXL2, LRP5, LRRC59, LTBP2, MAN1B1, MBTPS1, MGAT4B, MOGS,
MRC2, MST1, MXRA8, MYDGF, MYO1C, MYOF, NAGLU, NDST1, NECTIN2, NFE2L1, NIBAN2, NOMO1, NOMO2, NPLOC4, NUCB1, OAF, OSMR, P3H1, P4HA2, P4HB, PARVA, PCYT2, PDIA3, PDIA4, PDIA5,
PDIA6, PIEZO1, PIGT, PLOD1, PLOD2, PLOD3, PLXNB2, POFUT1, POFUT2, POR, PPIB, PPIC, PTK7, PTTG1IP, PVR, PXDC1, PXDN, PYCR1, RAB11FIP5, RCN3, RER1, RHBDF1, RHOC, RNH1, RPN1,
RPN2, RRBP1, RUSF1, S100A16, SDC4, SDF4, SEC24D, SEC31A, SEC61A1, SERINC2, SERPINH1, SH3BP4, SH3PXD2A, SHC1, SIL1, SLC12A4, SLC25A10, SLC35B2, SLC38A10, SLC39A1, SLC39A13, SLC39A14, SLC39A7, SLC4A2, SND1,
SNX33, SPR, SQSTM1, SRPRA, STC2, STEAP3, STT3A, SUMF2, SURF4, SYDE1, TEAD3, TM9SF1, TM9SF4, TMED2, TMED9, TMEM214, TMEM63B, TNFRSF12A, TRAM1, TRAM2, TSPAN4, VASN, VTN, YIF1A, ZDHHC5
